GO term: telomere assembly
Species: Rattus norvegicus
Database: Gene Ontology annotations
Description: A cellular process that results in the aggregation, arrangement and bonding together of a set of components to form a telomere at a non-telomeric double-stranded DNA end. A telomere is a terminal region of a linear chromosome that includes telomeric DNA repeats and associated proteins.
Identifier: GO:0032202
Synonyms: telomere formation
Parent terms: is a cellular component assembly; is a telomere organization
Child terms with annotated genes: telomere formation via telomerase (1)
Aspect: biological process
Evidence codes: ISO sequence orthology

Genes annotated directly (3):
- Acd (ACD, shelterin complex subunit and telomerase recruitment factor): involved in, ISO
- Pot1 (protection of telomeres 1): involved in, ISO
- Tinf2 (TERF1 interacting nuclear factor 2): involved in, ISO

Further genes annotated to more specific terms (1):
- Wrap53 (WD repeat containing, antisense to TP53)
